Organism: Homo sapiens
Source: Enrichr library Rare Diseases AutoRIF Gene Lists
Set type: genes associated with a disease
Resource: https://amp.pharm.mssm.edu/geneshot/

Genes (212):
SCO1, UQCRB, HSPD1, PTGS1, NDUFA1, TP53, PPARGC1A, RRM2B, COQ6, PPARGC1B, NQO1, GAL, PI3, TTC19, TWNK, MPV17, COX4I1, IL6, RAN, CYP2C9, GAMT, NGB, TK2, BAX, COQ8A,
ABCC9, DGUOK, NDUFS3, MTERF3, APP, MFN2, MT1A, ITCH, COX6C, PRDX3, CRP, S100A8, SUCLG1, MYC, SURF1, PEX5, CBLIF, RHO, UQCRQ, IL18RAP, HMOX1, SUCLA2, RYR1, NDUFB11, F2,
ETFA, CD46, RARS2, COX10, APOE, SIRT3, ETFB, CHMP4B, IGF1, COX5B, CTRL, MTO1, ATF4, IL33R, NODAL, DMPK, CHIA, PTEN, POLG, STK11, C1QBP, ATG7, CD27, GAA, PTS,
TMEM70, OPA1, SDHA, MPG, CGA, RYR3, NRF1, FLII, CA2, TFAM, HP, NDUFS1, AIFM1, NDUFB9, ZFP36, UQCRC1, UQCC2, LRPPRC, CYC1, ADIPOQ, FABP7, IL33, COQ8B, TRMU, NFS1,
CDA, MT-CYB, EXOSC3, CAPN3, CASP9, LOX, CDKN1A, COX15, CHGA, UCP3, CASP2, TERT, COQ4, NDUFS4, BID, SOD2, ISCU, EPAS1, GSN, EPO, MRS2, RABGEF1, CASP3, GCDH, PINK1,
RYR2, COX5A, HESX1, C6, DROSHA, CD4, LYRM4, OXA1L, UQCRC2, NDUFA13, ARC, UQCC3, COQ9, CHMP2B, EPOR, PGC, SDHC, PET117, AOX1, GLRX2, VDAC1, UCP2, CD2, RANGRF, MT2A,
YME1L1, SCO2, NOS3, ARFGAP1, TF, MYOD1, MADD, ATG5, OGDH, AKT2, BCL2L1, COQ2, IRS1, DMAC2L, COQ7, SLC2A4, S100A9, HTT, ATP7B, PTGS2, STAT3, IL18R1, DLD, AIF1, LYRM7,
CA1, DMAC1, ATP7A, C2, ERG, DHODH, LPL, UQCC1, DNM1L, NQO2, HEPH, BOLA3, NDUFAF2, PDC, ETFDH, MT1B, UQCRFS1, CYBB, PDSS2, MIPEP, BCS1L, VARS1, CACNA2D1, FES, PRKN,
NDUFS2, IGFBP3, SLA, HIF1A, LARS1, AKT1, PON2, S100A12, CASP8, TAFAZZIN, NLRP3, NCOA6

Set: Coenzyme Q cytochrome c reductase deficiency of
